OVOL2 (ovo like zinc finger 2)
Homo sapiens, ChEA3 tissue library, retina

Content: genes co-expressed with the factor in samples of this tissue

Co-expressed genes (300):
NET1, B3GNT3, CD55, ADM, AC079781.5, OSBP, RNF149, HECA, DRD5P1, ETF1, ZDHHC3, PDXDC1, RAET1L, TRPS1, MRGPRX2, DSC2, FGF21, STAU1, MKX, PTP4A2, CEBPA, IL5, PSG2, PIK3C2A, SLC39A14,
DSP, LITAF, NFATC2, CDC42BPG, ATF3, LARP1, MCAM, PIK3CB, CRLF1, DUX4L18, OCRL, HS3ST6, GJB5, NRDC, PSMD11, ISCU, KIAA0040, MAJIN, PPL, A4GALT, EVPL, OR5L1, SRXN1, ESRP1, ANKRD40,
KLF5, SLC43A1, CNN1, NGEF, RAPGEF1, FOXC1, SLMAP, AL365273.1, ATP1B3, NAMPT, IRF4, CEBPG, TBXT, ST14, SEMA4D, CCL21, CD2AP, SACK1B, GJB2, NTN1, RUBCN, CRYBB3, BARX1, EHF, CHAC1,
LYPD3, UBQLN1, SEL1L, COL17A1, PTBP3, MMP10, RAB5B, KRT5, DOLPP1, TLE2, HCAR2, KRT24, HUWE1, APOD, ERO1B, SIRPA, TACSTD2, MFSD6L, RP11-380D15.2, ARHGEF2, ZNF213, HCAR3, S100A14, GJA3, CRYBB2,
CRYBA1, ILRUN, SLC39A8, UPK1B, ERC1, CLCA2, CHI3L2, CRYGS, EMILIN2, CRYBA2, CRYBA4, TRIP12, GPR15LG, MYOC, SLC4A11, AQP5, MIP, KRT12, CNFN, YBX2, FA2H, SLPI, SLC7A1, MAFA, C1orf116,
RP11-216F5.1, ADH7, BFSP1, TTLL8, RBBP8NL, AC255361.1, ELF3, AQP3, TNS4, MAP3K9, CALML3, OR7C1, GJA8, SCEL, CRYBB1, CSTA, PLA2G2A, DMRTA2, BFSP2, LMX1B, GPD1L, AQP7P5, ARF1, SLURP1, ALOX15B,
TPM3, CRACDL, APOBEC3A, FOXE3, RP11-244K5.6, MUC21, FGFBP1, LAD1, ANGPTL7, VAMP8, PTK6, CALML5, TRIM29, IGHV4-55, IL20RB, TMIE, CAMP, GJB6, DUX4L19, RASSF5, DSG3, CERT1, IL1RN, NOP9, KCNK13,
MMP3, SERPINB3, RBP7, GCH1, SP5, DSC3, BRD4, FOSL2, TMEM114, CEACAM6, SCARA5, KERA, LYVE1, CSNK2A1, S100A9, ETNPPL, UPK3BL1, SIX2, CLCA4, CREBBP, TMPRSS11D, CLTCL1, C1QL4, ZNF750, KRT14,
CHI3L1, ADM2, LGSN, GNA15, MIEF1, RNF114, DSG1, MTCO2P4, CXCL17, LGALS7, SAA1, RP11-153F5.3, MARCO, AL031664.1, SPINT1, RP11-678G14.6, SAMD4A, PCDH1, KRT3, TMEM100, CCSER2, CSF3, CEACAM5, RSPO4, STK40,
RP11-400G3.5, LGALS7B, DUX4L17, IGHV1-58, UBE3C, UBE2O, RNF10, ARFGEF3, LIM2, LARS1, PCTP, MAP3K10, KRT13, DNAJA2, KLHDC7B, MSX1, HSD11B1, CLDN8, SERPING1, ASNS, LENEP, FAM3D, AC087651.2, CHMP4C, PI3,
CHRM3, CBLC, DCAF10, KRT17, PHOSPHO1, GPHB5, VIT, CHRD, MPZL2, RP11-597M17.2, PSME4, GNA13, OVOL1, GALNT3, RIPK4, TC2N, MRAS, CRNN, SPMAP2, TSPAN1, BIK, RP3-336K20__B.2, CTH, GPR87, HCG22,
VGLL1, LY6D, MAFB, TPST1, SPRR3, DERL3, IRF6, KRT16, PTP4A1, NFKBIB, AGR2, RARRES1, CRCT1, KRT16P4, CRYGD, SESN2, SPRR1A, NAA30, GARS1, COG5, SPRR1B, SPRR2A, TGM1, KRT6A, KRT6C
